Organism: Homo sapiens
Source: Human Phenotype Ontology gene annotations

Genes with this phenotype in their diseases (2):
- CD40 (CD40 molecule): hyper-IgM syndrome type 3 (OMIM:606843)
- CD40LG (CD40 ligand): hyper-IgM syndrome type 1 (OMIM:308230)

Phenotype: Impaired memory B cell generation
Impaired production of memory cells, the B cells that persist for years or an entire lifetime and which confer rapid and enhanced response to secondary challenge.
Identifier: HP:0002847
Parent terms: is a Abnormal B cell physiology
